Organism: Macaca mulatta
Source: Gene Ontology annotations
Aspect: biological process
Evidence codes: IEA electronic annotation

Genes annotated directly (1):
- CDC45 (cell division cycle 45): involved in, IEA

Further genes annotated to more specific terms (7):
- VEGFA (vascular endothelial growth factor A)
- TJP2 (tight junction protein 2)
- SH3GL2 (SH3 domain containing GRB2 like 2, endophilin A1)
- ANGPT1 (angiopoietin 1)
- TJP1 (tight junction protein 1)
- TJP3 (tight junction protein 3)
- OCLN (occludin)

GO term: maintenance of blood-brain barrier
Maintaining the structure and function of the blood-brain barrier, thus ensuring specific regulated transport of substances (e.g. macromolecules, small molecules, ions) into the brain, and out of the brain into the blood circulation.
Identifier: GO:0035633
Synonyms: maintenance of BBB; maintenance of blood/brain barrier
Parent terms: is a tissue homeostasis
Child terms with annotated genes: regulation of blood-brain barrier permeability (7)
